# ZNF816 (zinc finger protein 816)

Organism: Homo sapiens
Source: ChEA3, ARCHS4 co-expression library
Content: the 300 genes whose expression follows the factor's most closely across public RNA-seq samples

Co-expressed genes (300):
MTCO1P39, MTCO2P25, COX6CP3, TAS2R46, TAS2R30, GNB1, COPS5, NFE2L1, TCF23, CDC42BPB, MINK1, ZNF487, U2AF2, ARF3, GANAB, TAOK2, TUBA3GP, CIC, PRRC2A, UPF1, CHMP4B, MPRIP, ATN1, NELFB, PRKACA,
TRBV6-8, NACC1, DNAJA1P6, DVL1, MAP4, PRKCSH, BAG6, KDM5C, DNAJC5, INTS1, SBF1, RHBG, TRAF7, CLSTN1, INPPL1, NUCB1, TMEM259, ZC3H7B, MGAT4B, PRPF19, GRINA, HNRNPUL1, SNRNP70, HDLBP, ATXN7L3,
USP5, SKI, CAPNS1, NOP9, HDGF, ZNF969P, APP, SCAF1, PPP1R12C, MLLT1, NDST1, MFN2, DAB2IP, FAM168B, MAP7D1, PIP5K1C, ARHGAP35, ARHGEF11, TFE3, OLA1P2, MKRN9P, ANKRD52, SZRD1, CALM3, PTPA,
SREBF2, TLE5, CENPB, CARM1, GNB2, MRPS17, DNAJB2, INF2, MYH9, PLEKHM2, CTDNEP1, SPTAN1, AKT1, EIF4G1, AP2B1, CLUH, ZMIZ2, PLXNB2, SDF4, NCOR2, SCRIB, SRRM2, DYNLL2, YWHAG, PPP1R9B,
TRMT112P3, OR4F3, SMG5, NPFFR1, LAMP1, EEF2, HCAR1, HNRNPL, APH1A, UBA1, CRYZL1, FLII, KIF1C, RAD23B, PNPLA6, ERF, PRRC2B, TMEM105, EIF4E, PABPC1P12, ARHGDIA, ACIN1, ATP1A1, STRN4, ZNF850,
FAM221A, DCTN1, AP4S1, TMEM63B, TRIAP1, GPR107, CNOT12, ACTN4, BTBD2, ANAPC2, GIT1, ZNF137P, TRIM73, SEC61A1, SH3BP5L, NOMO2, BLTP2, N4BP2L2, DAZAP1, PBX2, MTFMT, TMEM68, FBXL19, MTA1, MAST2,
PRR12, GTF3C1, TAS2R19, MYO1C, ADD1, YKT6, GEMIN2, CNOT9, BCL2L2, CSNK1G2, MRPS17P1, KLC2, ZNF713, CHPF2, GSK3A, MRLN, MOGS, RNF187, ZNF512B, PPP6R1, DGCR2, CDK16, GDI1, CLPTM1, ATP2A2,
LZTS2, ZNF843, P4HB, FBRS, STXBP4, LASP1, TLN1, HNRNPUL2, OR7D2, CHD3, NAE1, LENG8, SENP3, TMEM266, ATP1A4, LSM12, KRT18P5, GEMIN6, RAB1B, PTPN23, ORC2, LMNB2, LHFPL5, CATSPERG, IZUMO2,
DDX43P2, LSM14B, TBC1D9B, PKN1, GNAI2, HNRNPUL2-BSCL2, AP3D1, FLNA, ZNF865, ARFGAP1, ZFAND3, PKM, ERGIC1, RO60, AKT1S1, MAPK8IP3, ELOCP33, ZNF430, RAB5C, PLCG1, DMBT1L1, MOGAT3, MTND4P30, PRSS40A, PCNX3,
TRIM28, SLC4A2, KYNUP1, SLC52A1, ZNF598, MITD1, CEP170B, ZNF774, LRRC59, SF3A1, ZNF358, TNPO2, CRTAP, UBTF, PSMA2, RPS6KA4, ZNF99, MTND4P5, MTND3P2, KLC3, TOM1L2, CD81, ARL8A, MEGF8, ZNF726,
CTIF, CCDC200, GTF2IP7, DDX5, ARHGEF2, TPD52L2, TCEANC, ABL1, CYP20A1, PLCB3, PEX5, TIMP2, KIR3DX1, SEPTIN14, MTSS2, ZBTB8B, SEPTIN9, SF1, CEACAM22P, NIBAN2, CATIP, TMEM170A, NXNL2, ZNF793, STRC,
FAAP24, CABP4, SUPT6H, BTLA, RPS6P20, BSG, NEURL4, DMC1, DYNC1H1, TRIM8, ZNF665, FAM168A, RPL3P2, ISY1-RAB43, MORN3, SEC16A, ZNF835, EHBP1L1, WDTC1, ZNF813, PPP3R1, TRIO, PSPN, ZNF664, ZNF486
